# TG(18:0/20:5(5Z,8Z,11Z,14Z,17Z)/20:1(11Z))

Organism: Homo sapiens
Source: Harmonizome dataset HMDB Metabolites of Enzymes
Set type: metabolite
Association: protein-metabolite associations by manual literature curation
Measurement: association by literature curation

Genes (34):
- CEL (carboxyl ester lipase)
- CPT1A (carnitine palmitoyltransferase 1A)
- P4HB (prolyl 4-hydroxylase subunit beta)
- DGAT1 (diacylglycerol O-acyltransferase 1)
- APOA4 (apolipoprotein A4)
- MOGAT1 (monoacylglycerol O-acyltransferase 1)
- DGAT2 (diacylglycerol O-acyltransferase 2)
- PNPLA4 (patatin like domain 4, phospholipase and triacylglycerol lipase)
- LIPE (lipase E, hormone sensitive type)
- LIPC (lipase C, hepatic type)
- MOGAT3 (monoacylglycerol O-acyltransferase 3)
- APOE (apolipoprotein E)
- MGLL (monoglyceride lipase)
- CES1 (carboxylesterase 1)
- MTTP (microsomal triglyceride transfer protein)
- APOB (apolipoprotein B)
- LIPA (lipase A, lysosomal acid type)
- LIPG (lipase G, endothelial type)
- CD36 (CD36 molecule (CD36 blood group))
- PNLIP (pancreatic lipase)
- PNLIPRP2 (pancreatic lipase related protein 2 (gene/pseudogene))
- SLC27A1 (solute carrier family 27 member 1)
- PNLIPRP1 (pancreatic lipase related protein 1)
- CPT2 (carnitine palmitoyltransferase 2)
- APOA5 (apolipoprotein A5)
- MOGAT2 (monoacylglycerol O-acyltransferase 2)
- CPT1B (carnitine palmitoyltransferase 1B)
- LPL (lipoprotein lipase)
- PLB1 (phospholipase B1)
- CETP (cholesteryl ester transfer protein)
- PNPLA3 (patatin like domain 3, 1-acylglycerol-3-phosphate O-acyltransferase)
- APOA1 (apolipoprotein A1)
- APOC3 (apolipoprotein C3)
- LIPF (lipase F, gastric type)

Link: http://www.hmdb.ca/metabolites/HMDB45378
